# Treacher Collins syndrome 2

Organism: Saccharomyces cerevisiae S288C
Source: Alliance of Genome Resources disease annotations
Evidence codes: IEA electronic annotation; ISS sequence or structural similarity

A Treacher Collins syndrome that has material basis in heterozygous mutation in the POLR1D gene on chromosome 13q12.

Associated genes (2):
- RPC19 (DNA-directed RNA polymerase core subunit RPC19): implicated, ISS based on POLR1D (Hsa) PMID:28973381; ISS based on POLR1D (Hsa) PMID:37222571 | implicated via orthology, IEA based on POLR1D (Hsa), Polr1D (Dme)
- RPC40 (DNA-directed RNA polymerase core subunit RPC40): implicated, ISS based on POLR1C (Hsa) PMID:28973381

Identifier: DOID:0080790
Synonyms: POLR1D-RELATED CONDITION; TCS2
Parent terms: is a autosomal recessive disease; is a Treacher Collins syndrome
